bombesin receptor signaling pathway
Macaca mulatta, Gene Ontology annotations

A G protein-coupled receptor signaling pathway initiated by a bombesin binding to its receptor, and ending with the regulation of a downstream cellular process, e.g. transcription.

Identifier: GO:0031989
Synonyms: bombesin receptor signalling pathway
Parent terms: is a G protein-coupled receptor signaling pathway
Aspect: biological process
Evidence codes: IEA electronic annotation

Genes annotated directly (2):
- BRS3 (bombesin receptor subtype 3): involved in, IEA
- NMBR (neuromedin B receptor): involved in, IEA
